# mmu-miR-150-5p

Organism: Mus musculus
Source: DIANA-TarBase v9

Targets supported by HITS-CLIP (413):
4930503L19Rik, Abcb9, Abcd3, Acsl4, Actr2, Add3, Adipor2, Aebp2, Aff4, Agfg1, Ahctf1, Akt3, Aldoc, Anapc1, Ankib1, Ankrd52, Anp32e, Apc, Arf4, Arf5, Arfgef1, Arhgdib, Arhgef10l, Arhgef12, Arid2,
Arl1, Asah2, Asph, Atl3, Atp11b, Atp13a2, Atp2a3, Atp2b1, Atp6v1a, Atp6v1h, Atrx, Atxn1, Atxn1l, Atxn2l, Atxn7l3, Azi2, Azin1, Bach2, Bag6, Basp1, Baz1a, Bcl3, Bcl9, Bdh1, Bhlhe40,
Birc6, Blmh, Bola1, Bpnt2, Brwd1, Btg1, C9orf72, Canx, Caprin1, Capza2, Casp6, Cbx1, Ccar1, Ccdc50, Ccne2, Ccnt2, Ccny, Cct3, Cd28, Cd81, Cdc42, Cdk16, Cdkn2c, Celf2, Cept1,
Cert1, Cfl2, Chd2, Chd9, Chek2, Chmp5, Clic4, Clip2, Clspn, Cnbp, Cnot6, Copa, Copb2, Cox4i1, Csde1, Csnk1a1, Csnk1g3, Ctc1, Ctdspl2, Ctps2, Ctr9, Cwc25, Cyld, D5Ertd579e, Dag1,
Dbf4, Dcaf1, Dcaf6, Dcp2, Dcun1d5, Ddb1, Ddr1, Ddx42, Ddx6, Dennd11, Dhcr7, Dhx40, Dhx9, Dicer1, Dnajc14, Dnajc7, Dnmt1, Dnmt3a, Dpm1, Dync1h1, Dync1i2, Dynlt3, E2f7, Edem2, Eef1b2,
Egr2, Eif3f, Eif4a2, Eif4g2, Eif5, Eif5b, Elavl1, Elf2, Emsy, Ep400, Epc2, Etf1, Eva1b, Fabp5, Fbxl14, Fbxl3, Fbxl5, Fbxw11, Fkbp1a, Foxo1, Fryl, Fubp1, Fxr1, G2e3, Gars1,
Gatad2b, Gcsh, Ggnbp2, Gins1, Glipr1, Golga4, Gpm6b, Gpr174, Gpr68, Gstp3, Gtf3c3, Guf1, Harbi1, Hcfc1, Heca, Herc4, Hif1an, Hipk3, Hnrnpc, Hnrnph1, Hnrnpu, Hspa5, Iars1, Ica1l, Ier5,
Igf1r, Igf2r, Il4i1, Ints6, Iqcb1, Ireb2, Irf2bp2, Irf4, Itga4, Itga5, Itpr2, Ivns1abp, Izumo1r, Kdm1a, Kdm2a, Kdm2b, Kdm3a, Kdm3b, Kdm5a, Kdm5b, Kidins220, Kif20b, Klf7, Kmt2a, Kmt2d,
Kmt5b, Kpna4, Kpnb1, Krit1, Larp4b, Lcor, Lmbr1l, Lmnb1, Lonp1, Lpin1, Lpxn, Lsm3, Lta4h, M6pr, Magi3, Mak16, Map3k3, Mark3, Mbd6, Mbtd1, Mcmbp, Med13, Med14, Metap2, Mettl4,
Mex3c, Mgme1, Mideas, Midn, Mindy2, Mknk2, Mllt6, Mmd, Mmut, Mnat1, Mtmr4, Myb, Napepld, Nbn, Ncapg2, Ncoa1, Ndufa12, Nek2, Nf1, Nfatc1, Nfatc2, Nfe2l2, Nfil3, Nipbl, Npepps,
Npm1, Nr1d2, Nr1h2, Nt5c, Nup58, Nup93, Orc2, Ormdl1, Otud1, Pa2g4, Pafah1b1, Parp3, Pced1a, Pdcl, Pde7a, Pdpk1, Piga, Pigf, Pik3r5, Pip4p1, Plin2, Polr3k, Pom121, Ppp2ca, Ppp4r3a,
Prelid1, Prkar1a, Prkdc, Prpf8, Prrc2c, Psip1, Psmb4, Psmb7, Psmd6, Ptch1, Ptpn22, Ptpn9, Ptrh2, Pus10, Pygl, Qki, R3hdm1, Rab1a, Rab4b, Rad23b, Ranbp9, Rasa2, Rbm4, Rc3h2, Relch,
Rfc1, Rhot1, Rif1, Rnf34, Rock2, Rrn3, Rsbn1l, Rsrc2, Rtraf, Sbf2, Scaf8, Scd2, Sem1, Senp3, Sertad2, Sgpp1, Shoc2, Shprh, Siah2, Sik1, Slbp, Slc15a4, Slc17a6, Slc25a33, Slc2a1,
Slc2a3, Slc30a6, Slc35f6, Slc38a1, Slc39a9, Slc41a1, Slc4a7, Smarcc1, Smg1, Socs3, Socs6, Sp1, Spg11, Srcap, Srsf1, Srsf2, Ssr3, St13, Stat5b, Stk26, Stx5a, Taf1, Taf7, Taok1, Tardbp,
Tasor, Tcerg1, Tent5c, Tes, Tet3, Thada, Thoc2, Tial1, Tlk2, Tm9sf3, Tmem87a, Tmem94, Tnpo1, Tnpo3, Tnrc6a, Topbp1, Tpp1, Tpp2, Tra2a, Trp53, Tsc22d3, Tsnax, Tspan32, Ttc14, Ttc27,
Txlna, Txnip, Tyms, U2af2, Ube3a, Ubr5, Ubxn7, Uqcrc1, Usp9x, Uvssa, Vars1, Vasp, Vegfa, Vezf1, Vkorc1l1, Vps13c, Vrk1, Vta1, Wdr75, Xiap, Xpc, Yeats4, Yrdc, Ywhab, Ywhaq,
Zbtb20, Zbtb33, Zfp236, Zfp280c, Zfp292, Zfp326, Zfp36, Zfp384, Zfp410, Zfp513, Zfp869, Zfyve21, Zmym2
